Organism: Homo sapiens
Source: miEAA, miRBase Seed family mature

microRNAs (1):
- hsa-miR-6826-5p

microRNA set: CAAUAGG
